Organism: Drosophila melanogaster
Source: Gene Ontology annotations
Aspect: cellular component
Evidence codes: IBA biological aspect of ancestor; IDA direct assay; IEA electronic annotation; IMP mutant phenotype; ISS sequence or structural similarity

Genes annotated directly (4):
- kl-3 (male fertility factor kl3): part of, IMP PMID:6818544
- robl (roadblock): part of, IMP PMID:10402468
- Dic61B: part of, IDA PMID:22145020; IBA
- CG13930 (uncharacterized protein): part of, ISS; IBA

Genes annotated directly: part of, IEA (5):
- CG10510 (uncharacterized protein)
- CG10958 (uncharacterized protein)
- CG30259 (uncharacterized protein)
- Dhc36C
- Dhc62B

Further genes annotated to more specific terms (14):
- CG10859 (uncharacterized protein)
- CG13202 (uncharacterized protein)
- CG1571 (uncharacterized protein)
- CG3339 (uncharacterized protein)
- CG9313 (uncharacterized protein)
- Dhc1
- Dhc93AB
- Dhc98D
- Dnah3
- Dnai2
- Dnali1
- kl-2 (male fertility factor kl2)
- mmm (missing minor mitochondria)
- ODA-Dnal1

GO term: axonemal dynein complex
A dynein complex found in eukaryotic cilia and flagella; the motor domain heads interact with adjacent microtubules to generate a sliding force which is converted to a bending motion.
Identifier: GO:0005858
Parent terms: is a dynein complex; part of axoneme
Child terms with annotated genes: inner dynein arm (8); outer dynein arm (10)
